# mestracheon

Organism: Drosophila melanogaster
Source: FlyBase phenotype annotations (phenotypic class, or the anatomical structure affected)

Membrane that surrounds some tracheoles, separating them from the cytoplasm of the surrounding tracheolar cell.

Genes whose perturbation gives this phenotype (1):
- mmy (mummy): mmy<unspecified> PMID:16277981

Identifier: FBbt:00005044
Parent terms: is a cell component; part of tracheolar cell
